Organism: Homo sapiens
Source: Enrichr library ARCHS4 TFs Coexp
Set type: genes whose expression correlates most with the named gene across public RNA-seq samples
Resource: http://amp.pharm.mssm.edu/archs4

Genes (299):
GTF3C6, COX7A2L, SERF1B, TSN, C14orf119, NDUFAB1, CACYBP, POLR2K, SKP1, ZNF420, CHMP5, EIF6, PSMB5, TMEM11, RPL15, WDR12, MRPS17, CHCHD4, PSMA4, CWC15, GEMIN7, BUB3, SDHAF3, MRPL21, EIF1B,
VPS25, ANAPC15, RBM8A, DPF2, ZCRB1, RP11-522B15.6, EXOSC9, PSMA5, PPIL1, PSMB1, TUBE1, NOP16, POLR3K, EXOSC7, SFR1, NUTF2, MELK, VTA1, RBX1, NUP37, PPIA, DCTPP1, TMEM14B, TULP3, ATG5,
LIN7C, MKKS, HBS1L, SPCS1, GGCT, PPIE, CCT2, DPY30, H2AZ1, NPM1, TSPAN6, ST7, PLRG1, AC092610.12, CCT3, BTF3L4, SF3B6, COX16, EAPP, ESD, RTCA, PARK7, SMN1, CCDC126, DNTTIP2,
RFC5, EBP, PRIM1, SLC25A26, PTGES3, CKS1B, TMEM126A, LAMTOR2, HAT1, ATP5MK, POP5, SUMO1, SNRPC, MOB4, LSM2, TOMM22, SNRPE, ILF2, MRPL27, MCTS1, PSMD11, CLUL1, ATP5F1B, SNU13, SKIC8,
ITPA, ZNF208, SARNP, TMEM14C, PUM3, SSBP1, EXOSC8, TXNDC17, OSTC, MAPK1IP1L, GTF2F2, MKS1, PSMC1P1, RANGRF, COPS8, PSMA1, TIMM17A, PPA1, RNASEH1, ATP5MC1, HNRNPH2, MRPL16, RAN, LSM3, RPP30,
SNRNP40, NFU1, EIF3M, PNPT1, GLRX2, FARSB, TCP1, NIFK, NOP58, NAE1, LSM5, SNRPD2, RP11-500M8.7, XTBD1, HAUS1, TOMM5, TAF9, GPN1, ATP5PF, BANF1, HIKESHI, CCT8, DNAJC8, METTL5, PPA2,
RTCB, PSMB2, RFC4, ZNF880, NHP2, PSMC1, PSMB7, ATP5PO, MRPL47, DNAJA1, ACAT2, SDHD, RPL26L1, BRIX1, PDRG1, PAICS, VDAC3, STOML2, MRPL13, MPHOSPH6, BCCIP, PSMB6, THYN1, LSM12, DPM1,
EIF3LP1, RARS2, CCT6A, COX7A2, TIMM21, VDAC2, NUP93, MAD2L2, KIF18A, CSNK2A2, MPHOSPH10, MRPS21, OARD1, SOD1, EEF1A1P29, TRIAP1, RTRAF, NDUFAF4, CBY3, MTCH2, WDR43, RPS4XP8, DAD1, RIOK1, MRPL42,
NDUFAF1, RMND1, UQCC4, TMEM97, MRPL18, SMN2, CTD-2331H12.8, GTF2A2, NDUFC1, ACTR10, POLR2G, MIS18A, CHEK2, TMEM179B, NDUFAF2, COA1, PDCD10, TPI1, MRPL15, METAP2, MRPL17, GRPEL1, UBE2N, ZNF738, PSMA3,
PSMD14, AC093166.1, TMEM209, EIF2S1, CDC123, C18ORF21, ROMO1, CHURC1-FNTB, UTP11, NDUFS5, TIMM23, CCT4, ORC3, AASDHPPT, NME1, COA4, MRPL51, GTPBP4, XRCC6, SUMO2, EEF1E1, ACTL6A, PSMA6, PDCD2L, MRPL39,
POMP, COQ5, COPS3, HMGB3P22, SYNJ2BP-COX16, RP11-193H5.7, TIMM10, RARS1, ATRAID, SPCS2, EXOSC3, EIF4E, RP11-501C14.9, SPAG7, PAK1IP1, TRMT10C, COA3, ELP6, SLC25A5, TRAPPC2L, LSM1, ZNF691, ZNF195, UBE2V2, RNF214,
NDUFB6, CSTF2, NDUFB3, CDK7, CFDP1, ISCA2, EEF1A1P28, NUDCD1, SPCS2P4, SRP9, PFDN4, MRPL50, POLR1H, EIF3I, DRG1, ACP1, MRPS14, EIF2B3, LDHB, ATP5PB, NIF3L1, BRCC3, NIP7, PRDX3

Gene set: APTX human tf ARCHS4 coexpression
